Organism: Arabidopsis thaliana
Source: Gene Ontology annotations
Aspect: molecular function
Evidence codes: IEA electronic annotation

Genes annotated directly (2):
- SMT3 (sterol methyltransferase 3): enables, IEA
- SMT2 (sterol methyltransferase 2): enables, IEA

GO term: 24-methylenesterol C-methyltransferase activity
Catalysis of the reaction: 24-methylidenelophenol + S-adenosyl-L-methionine(1+) = (Z)-24-ethylidenelophenol + S-adenosyl-L-homocysteine + H+.
Identifier: GO:0030797
Parent terms: is a S-adenosylmethionine-dependent methyltransferase activity
